Organism: Gallus gallus
Source: miEAA, miRBase Cluster precursor

microRNAs (3):
gga-mir-1565 gga-mir-1621 gga-mir-9-1

microRNA set: chr28 3620263 3623258
